ORF57
Homo sapiens, miEAA, NPInter mature

microRNAs (10):
hsa-miR-877-3p, hsa-miR-4745-5p, hsa-miR-1234-3p, hsa-miR-1292-3p, hsa-miR-939-3p, hsa-miR-1225-3p, hsa-miR-324-3p, hsa-miR-3190-3p, hsa-miR-937-3p, hsa-miR-425-5p
